Disease: Cardiomyopathy, Hypertrophic, Familial
Species: Homo sapiens
Database: Comparative Toxicogenomics Database
Identifier: MESH:D024741

Marker or mechanism genes (7):
- MYBPC3 (myosin binding protein C3): PMID 11815426, 23896226, 9241277
- MYH6 (myosin heavy chain 6): PMID 11815426
- MYH7 (myosin heavy chain 7): PMID 23896226
- MYL2 (myosin light chain 2): PMID 9241277
- TNNI3 (troponin I3, cardiac type): PMID 11801593, 11815426, 9241277
- TNNT2 (troponin T2, cardiac type): PMID 12600890, 9241277
- TPM1 (tropomyosin 1): PMID 9241277
